Organism: Homo sapiens
Source: Harmonizome dataset Pathway Commons Protein-Protein Interactions
Set type: interacting protein
Association: protein-protein associations from low-throughput or high-throughput protein-protein interaction data
Measurement: association by data aggregation

Genes (1071):
ANXA5, SCFD2, FNBP1L, IRS1, PMF1, SEC22B, NTRK1, ARHGAP8, TTI1, CPT1A, UBB, MAP2K3, EXOC7, GNGT1, ELMO3, RHPN1, SEPTIN8, ARHGAP40, STX3, DOCK1, NF2, KALRN, LYN, TYROBP, TBC1D15,
DYNC1I2, MYO18A, OPHN1, CHN1, SNAPIN, ITGB3, ACSF2, RPS6KA4, EPHA6, SEPTIN10, GNB4, TFRC, GRB2, KIF11, SNX5, SHB, FAM13A, CHMP2A, MCF2, RIN1, MAPK8, SEMA4D, NRF1, BAIAP2, SMC4,
BCR, ARHGEF15, ZFPL1, ARHGAP12, MYO6, ITPK1, GIGYF2, DOCK5, RAC2, ARFGEF2, EXOC4, PDGFB, SCYL1, DST, ATP6V1E1, BCCIP, EZR, GPRC5A, RAB6A, VPS36, DAAM1, ARHGEF19, NRG3, CDC37, GTPBP1,
GNG3, HLA-B, TNK1, CHN2, NUCLEOLIN, STEAP3, FLNB, SNX4, NAAA, STAT1, IGLC2, CFL1, ANXA11, SMURF2, KITLG, LGMN, ERBB2, STX4, BCAP29, RABL2A, RMND1, ARHGEF9, AGT, ARHGAP35, GNG13,
NEDD1, PIK3CD, AP2A2, FAS, STAMBPL1, PHLDA3, CDC42, RAB35, VAMP8, AP1M2, BTC, ARHGEF10, PRKAG1, AKT1, GNG11, CLPB, PRKAB1, COPB2, TRAPPC3, PIK3R1, AP3M1, VAMP7, UHRF1, ANKFY1, PIP5K1C,
PPP1R12A, ERGIC2, KLB, ITGAV, PIK3R5, SYNE2, SPTBN1, DNM1L, MAPKAPK3, RACGAP1, EPHA5, PDGFRB, SPECC1L, ULK3, RAP1A, MAPK13, TLN2, COMMD3, VAC14, SCAMP2, NSMCE3, TRAPPC5, RAB33B, ARHGAP10, DLC1,
CUX1, RAB9A, LEMD3, SMC2, ILKAP, KNTC1, CSNK1A1, KDR, XPO4, CPNE3, IL2, PLXNB1, CHMP5, CLTA, TPX2, GNB3, COG4, NAGLU, GNAI3, FGF22, CRK, GRIPAP1, ECSIT, GADD45GIP1, LANCL1,
RHOF, FGD2, BIN1, MYH14, RINT1, ICMT, WDFY3, LSG1, TLN1, ATP6V1A, DIAPH1, TSG101, SEC31A, SH3GLB1, TP53BP2, FGD4, DNMBP, FIG4, PDGFA, AKT3, VIPAS39, HTR1A, KLRK1, RPN2, ARHGAP24,
VPS33B, GRTP1, MYL9, SNX14, SKP1, PLEKHG6, PDE6D, SDC2, OCRL, CDK11A, GNAO1, HAUS3, ARHGEF10L, RAB7A, KHDRBS1, TAGAP, VASP, IRS2, GNG7, CDKN1B, PLEKHA5, CSNK1D, CLN5, EXOC1, VEGFA,
ACOT11, ARHGAP30, FGFR2, CLTC, FGF20, VRK1, PLEKHG2, USP8, GNGT2, RAB11B, DYNC1LI2, RAB5B, UBA52, MYOF, CSNK2A2, DYNC1LI1, LGR5, TM9SF1, ARHGEF26, KIFC1, RHPN2, DGKQ, PTP4A1, COG3, TMED10,
ARF6, RAB3GAP1, AGK, CDC23, SLC30A9, PLEKHA1, ARFRP1, RASL11A, FGF16, ROCK1, TIAM2, ARAP1, VPS16, SRGAP1, FGFR4, RASGRF2, PLEKHF2, OSBP, RUFY1, ZWILCH, PHLDA2, PIK3R4, TIAM1, PTK2, BLOC1S1,
ARHGEF7, FADD, HSP90AA1, VAV1, ATG3, NAPG, TLR4, ATG5, PDCD6, TAP1, WDFY1, STXBP2, CD28, WASHC2A, RASGRF1, PLXNA1, GNAQ, IST1, STX12, YIF1A, PRKACA, ILK, RANBP1, PDS5A, FLNA,
LAMTOR3, RAC1, SNF8, SACM1L, RALB, EFNA5, SLC25A33, PTPN6, SOS1, EFNA1, NTN1, BET1, ARHGEF1, VAMP3, VPS18, STAT3, S1PR4, PRKCZ, ARHGAP32, CKAP5, USP9X, AKAP13, ARHGAP18, PIP5K1A, RRAS,
FCGR1A, USH1C, ARAF, OXSR1, CD19, LCK, EHD1, STK38, VPS4B, ARHGAP25, BLOC1S6, ARHGEF3, SNX2, SH3GLB2, MCM2, LRP10, JAK1, LPAR2, CHP1, AKT2, ARL5A, CHMP1B, SEPTIN11, TAOK1, PLD2,
RAB1A, GDI1, PHB2, CHD4, ANXA9, PDGFRA, SMURF1, PTP4A3, RPS27A, ARHGEF12, MYL12B, NIBAN2, PLEKHA2, PITPNA, ATR, FGF1, GNG10, CDIPT, NRG1, GOSR1, GDI2, RPS6KA3, RAB19, HIP1R, FGD1,
PPP2R2A, RABL6, PLA2G4A, LRRFIP1, PCYOX1, SEMA3A, PPP1R9B, MARK2, ARL15, EXOC2, SH2D2A, MAPK1, IL2RG, DOCK7, COPE, KLC1, CPSF6, ITGB2, PSMD10, ARHGDIA, TGFBRAP1, DOP1B, TBC1D4, FGF18, ARHGAP28,
CENPV, ATP6V1C1, SEC61A1, EPB41L2, FARP1, SDC3, MAPRE1, NET1, TRIM28, IQGAP1, IGHG2, AP3D1, PPP1R7, OBSCN, WASHC5, NRG4, GNG4, ERBB3, CLNS1A, KIT, XPO7, WASL, EFNA4, PRKCA, GLYR1,
VPS28, CDK1, RANGAP1, SMC1A, MYO9B, NUDC, RIMS1, TRRAP, IGKV1-5, IGLC1, PHB1, RABAC1, DVL1, CHMP1A, KL, EFNA3, KLRC2, PDS5B, ARHGAP1, FGF9, S1PR3, SRC, NKIRAS2, NRP1, GNB5,
RHEB, GM2A, CD3G, HAUS1, MON2, TRIM24, RRAS2, CTNNB1, GNB1, RPS6KA5, RIC8A, FCGR2A, RND1, GNG2, KIF5B, RPL18, MYH2, GOLT1B, EXOC3, MOB1B, PLS1, STX17, ADAM10, FGF17, ATP6V1B2,
JUP, NAPA, CAV1, SNTB2, RAB20, PIK3R3, FRMPD3, ARHGAP39, PIP5K1B, REPS1, BCAP31, GBA1, RAC3, HAX1, SNX15, SCFD1, SAR1A, GNA11, ITSN1, BNIP1, TTC19, VAV2, CLCN7, TRAPPC4, UCHL3,
CDH1, ERBB4, CHMP6, RAB17, SRGAP2, OTUB1, PRKAA1, KIF1A, ARL8A, MYH9, RAP2B, SNX6, GAA, PPT1, HBEGF, WASH2P, PLEC, JAK3, SEC61B, RABL3, MADCAM1, SRGAP3, ARHGEF2, LIMK2, CDH2,
TXLNG, RAB13, VPS29, TELO2, ZWINT, STAT5A, EPS8L3, MAPK14, IGKV4-1, VPS26A, NRG2, FCGR3A, ARHGDIB, BAZ1A, MAP2K2, HTT, CDK5, GOLPH3L, CNTRL, CTSA, ERGIC1, FGF2, ARHGEF18, PAFAH1B1, WASF2,
ARHGEF4, SH3BP1, FGF8, DEF6, ERLIN1, DYNC1H1, PTPN11, SWAP70, XPOT, VPS4A, RHOG, KLRD1, SIGMAR1, PIK3CB, ARHGEF6, BAZ1B, HLA-C, SEPTIN7, CEP43, CCND1, AP1S1, INPP5B, CNN2, ATP6V0D1, PIK3R6,
STOML2, ANXA3, STX5, ARHGEF17, CASK, CNKSR1, ITGB7, SYDE2, SGK3, ANXA6, FYN, NEK6, WASHC4, ITGAM, ATP6V1C2, BLOC1S2, ARHGAP26, ARHGAP19, EIF2D, VAPA, AP3B1, RIF1, GOLIM4, SNAP29, PSAP,
STAG1, IGHG3, VPS11, ARHGAP5, SCAMP4, VAPB, STARD13, GNAI1, ARF1, AP2B1, TJP2, ARHGAP21, SCP2, EPHB2, ERBIN, DCC, FAM13B, FLII, ARHGAP22, B2M, ASAH1, SDC4, GNG5, USE1, ARHGAP20,
ARL6IP1, PKN2, FGFR1, NCSTN, ARHGDIG, HIP1, DGKK, CCDC50, PIK3CG, ATM, PLEKHG5, PRDX6, FGFR1OP2, VPS37B, ABI1, ARHGAP11B, PPP1CB, ITGA4, ARHGAP6, DVL3, ARF4, ATP6V0C, SHD, STX7, DIDO1,
PITPNM1, RAB43, LIN7C, TBXA2R, STARD10, KCNA2, TREM2, IGLC3, GNAI2, ATG7, GBF1, RIPOR2, TMED1, AP2M1, NUP50, CACYBP, TBC1D17, RAB8A, FLOT1, NEK9, MYL6, EGFR, RAB23, HLA-E, HSP90AB1,
CTNNA1, IRF9, RAP1B, SDC1, SPC25, UBC, CUL3, ADRM1, ECT2, ERLIN2, SMC3, MTOR, HSPA1B, ARHGEF11, PPM1B, GOPC, PCTP, ASPSCR1, TXLNA, RAB14, EPHA4, KTN1, ARHGAP9, RAB10, HGS,
IGLC6, TGM2, IGKC, SNX13, GALC, A2M, RHOT1, CRKL, TUBGCP2, KIF23, NSF, OSBPL3, F2R, GAPVD1, KRAS, HOOK2, SNX17, DTNBP1, FGF23, AXL, RAB3GAP2, MAPK7, SCAMP1, PDCD4, PLD1,
SEPTIN9, LY96, CTNND1, PACSIN2, MOSPD2, TGFBR1, NCAPG, SELENBP1, RALBP1, ATP6V1G1, ARL1, PTPN1, CHD3, MDM2, PLEKHG3, PPP5C, SFT2D2, EXOC5, ARHGAP36, OSBPL8, RAB18, CD247, FGF7, EIF2B4, APPL2,
CDC42BPG, EPB41L5, VPS33A, EDNRA, NRBP1, SEPTIN14, MCF2L, EDN1, EPS8, TBC1D9B, RBX1, VPS25, MAD2L1, DNM2, RTN3, TBC1D10B, STARD5, ANXA1, SEL1L, LMO7, PPM1A, RACK1, AP1G1, MVB12A, GMIP,
DUSP3, GNAS, MYH11, BLOC1S5, MSN, GNA12, SCARB2, FGD3, RANBP17, CIT, ZW10, GNB2, STXBP3, CALM1, CD86, GAB2, AP3S1, STK39, PICK1, CDK4, CPNE1, CISD2, AKT1S1, ARHGEF16, MPV17,
DIAPH3, KLC2, SNX8, MAPK3, EPHA3, LIMK1, ANXA4, PPP2R1B, ABR, ANKRD11, ARL2, NEB, TNFRSF1A, PLA2G4B, MPRIP, KIF2A, IPCEF1, ARHGAP11A, TSC1, RAB2A, VAV3, FERMT1, EPHA10, TAGLN2, NRAS,
EIF2B2, OSBPL10, SPRED2, DEPDC7, CDC42SE2, TAOK3, ANXA2, TRIO, SEPTIN2, ARHGAP17, EIF2B1, FGF6, CASP8, FGF4, IGHG1, MAP2K4, IKBKG, S1PR2, ARHGEF5, SYK, YKT6, STARD8, RALA, EREG, OSBPL11,
PRKG1, ZMYM2, PITPNB, USO1, EPHA7, ITPR1, DVL2, GNG12, LRCH4, CNTNAP1, TNFAIP8, BID, IL2RA, EIF2B3, SCAMP3, SLC25A5, CASP10, STX18, ARAP3, ARHGAP44, FGF5, EXPH5, PTPN9, PLCG1, GOLPH3,
EXOC6, LAMP1, SNX7, ARHGEF25, DOCK6, EPS8L2, SEC61G, RAB1B, KIF4A, PDCD6IP, PPP1CA, URGCP, MAP1S, FASLG, TEC, PRKCD, RASA1, TNFRSF10B, VPS51, GNG8, SFT2D3, PRKDC, CIB1, RDX, ERGIC3,
CAB39, RTKN, GSK3B, RHOT2, RB1, VPS52, PREX1, SNX9, CADPS2, SMAD4, PGAM5, AIDA, RAB5C, SYDE1, ANAPC7, EGF, MYO7B, FRS2, EPHA1, COPZ1, CDH5, RABEP1, VTN, PKN1, TRIP10,
CHEK1, STARD7, RAPGEF4, STAT6, ATP6V1D, NF1, CLASP2, SOS2, MVP, IL2RB, EHD4, SMAD2, SNX12, PIK3AP1, VPS35, GNAZ, EXOC8, AP2A1, SNX27, TRAT1, MAP3K1, NEU1, NUBP2, IQGAP2, PTK2B,
ACAP2, LRRK2, MAPK8IP3, DDX1, KLC4, EPHA8, WLS, DCTN3, SPP1, PON2, ARHGAP33, RAN, AGER, CANX, SHC1, SNAP23, RAB25, PLEKHH1, COG5, BLOC1S4, IQGAP3, ARCN1, SNX3, RSF1, NGF,
PIK3C2B, VTA1, RAB5A, ZFYVE1, HCFC1, PRAF2, ARHGAP45, LAT2, VTI1A, ARFGEF1, RSU1, HRAS, RIPK4, PDZD8, ATP6V1H, BIRC2, ARHGEF28, DCTN2, PPP4R3A, VPS45, SYNJ2BP, DEPDC1B, FGFR3, UNC5A, CDC42BPB,
RAP1GDS1, DYNLRB1, PIN1, HOOK1, COPB1, TRPC1, UNC93B1, GNA13, EFNA2, PRKAR2A, ARHGAP4, ACTN4, COPG1, CALR, ARL8B, MET, ARHGAP29, PIK3R2, GOLGA7, ARHGAP23, CNPY3, HMGB1, S1PR5, LAMP2, ANXA7,
TJP1, SH2D3A, FGF19, TBC1D1, STAT5B, SNPH, PLIN3, AHNAK, ARAP2, TAP2, SH3GL2, YES1, ARHGAP31, RPS6KA1, GAB1, MAPKAPK2, FGF3, NGEF, TOM1, FGF10, KIF20B, SEC23A, CPLX1, LRBA, S1PR1,
PPP2CA, CDC5L, PLEKHA7, PLEK2, ARHGAP15, EPHA2, DYNLL1, SDF4, RAB21, STX16, SNX1, EIF2B5, STAM, PIK3CA, IGHG4, VPS39, ROCK2, GOSR2, PSEN1, MYH10, CD80

Set: RHOA
ras homolog family member A.  (NCBI Entrez Gene Database, 387)
Link: http://www.ncbi.nlm.nih.gov/gene/387
